Compound: WAY-627050
Species: Homo sapiens
Database: Probes & Drugs

Targets (4):
- ALDH1A1 (aldehyde dehydrogenase 1 family member A1): biochemical pActivity 4.4
- AMPC: biochemical pActivity 6.45
- HPGD (15-hydroxyprostaglandin dehydrogenase): biochemical pActivity 4.8
- GAA (alpha glucosidase): biochemical pActivity 5.2
